Organism: Drosophila melanogaster
Source: Alliance of Genome Resources curated wild-type expression

Genes expressed here (1):
- gsb (gooseberry): (embryonic stage 13, immunohistochemistry) PMID:8375335; (embryonic stage 5, RNA in situ) PMID:3123319; 22 more

Structure: abdominal segment 11
Eleventh most anterior segment of the abdomen.
Identifier: FBbt:00000032
Parent terms: is a terminal segment; part of telson
